# GOBP_REGULATION_OF_BMP_SIGNALING_PATHWAY

Organism: Homo sapiens
Source: MSigDB 2026.2.Hs, GO biological process

regulation of BMP signaling pathway

Members (103):
- PPP1R8 (protein phosphatase 1 regulatory subunit 8)
- MIR20A (microRNA 20a)
- MIR140 (microRNA 140)
- BAMBI (BMP and activin membrane bound inhibitor)
- SMAD6 (SMAD family member 6)
- CHRD (chordin)
- ACVRL1 (activin A receptor like type 1)
- MIR214 (microRNA 214)
- KCP (kielin cysteine rich BMP regulator)
- CDH5 (cadherin 5)
- GREM2 (gremlin 2, DAN family BMP antagonist)
- FOXD1 (forkhead box D1)
- MIR302C (microRNA 302c)
- UBE2D1 (ubiquitin conjugating enzyme E2 D1)
- MIR26A1 (microRNA 26a-1)
- CHRDL1 (chordin like 1)
- MIR93 (microRNA 93)
- FBN1 (fibrillin 1)
- PCSK6 (proprotein convertase subtilisin/kexin type 6)
- GREM1 (gremlin 1, DAN family BMP antagonist)
- ELAPOR2 (endosome-lysosome associated apoptosis and autophagy regulator family member 2)
- FKBP8 (FKBP prolyl isomerase 8)
- SULF1 (sulfatase 1)
- NGLY1 (N-glycanase 1)
- MICOS10-NBL1 (MICOS10-NBL1 readthrough)
- SPART (spartin)
- HTRA3 (HtrA serine peptidase 3)
- NUMA1 (nuclear mitotic apparatus protein 1)
- MIR106A (microRNA 106a)
- MIR199B (microRNA 199b)
- RBPJ (recombination signal binding protein for immunoglobulin kappa J region)
- HES5 (hes family bHLH transcription factor 5)
- SMURF1 (SMAD specific E3 ubiquitin protein ligase 1)
- RBPMS2 (RNA binding protein, mRNA processing factor 2)
- LRP2 (LDL receptor related protein 2)
- PPARG (peroxisome proliferator activated receptor gamma)
- UBE2D3 (ubiquitin conjugating enzyme E2 D3)
- TMEM53 (transmembrane protein 53)
- GDF2 (growth differentiation factor 2)
- MIR125B1 (microRNA 125b-1)
- TFAP2B (transcription factor AP-2 beta)
- GDF5 (growth differentiation factor 5)
- TRIM33 (tripartite motif containing 33)
- CUL1 (cullin 1)
- ERFE (erythroferrone)
- CRB2 (crumbs cell polarity complex component 2)
- TNFAIP6 (TNF alpha induced protein 6)
- ZNF423 (zinc finger protein 423)
- CRIM1 (cysteine rich transmembrane BMP regulator 1)
- PRMT1 (protein arginine methyltransferase 1)
- GATA4 (GATA binding protein 4)
- VWC2 (von Willebrand factor C domain containing 2)
- ILK (integrin linked kinase)
- BMP4 (bone morphogenetic protein 4)
- ARK2C (arkadia (RNF111) C-terminal like ring finger ubiquitin ligase 2C)
- SKOR2 (SKI family transcriptional corepressor 2)
- XIAP (X-linked inhibitor of apoptosis)
- SKIL (SKI like proto-oncogene)
- SOST (sclerostin)
- GPR155 (G protein-coupled receptor 155)
- WNT1 (Wnt family member 1)
- MIR199A1 (microRNA 199a-1)
- HIPK2 (homeodomain interacting protein kinase 2)
- RBX1 (ring-box 1)
- SORL1 (sortilin related receptor 1)
- MIR210 (microRNA 210)
- MIR100 (microRNA 100)
- SCUBE3 (signal peptide, CUB domain and EGF like domain containing 3)
- SMAD5-AS1 (SMAD5 antisense RNA 1)
- SKP1 (S-phase kinase associated protein 1)
- SOSTDC1 (sclerostin domain containing 1)
- CER1 (cerberus 1, DAN family BMP antagonist)
- SKOR1 (SKI family transcriptional corepressor 1)
- SMAD7 (SMAD family member 7)
- DLX1 (distal-less homeobox 1)
- CAV1 (caveolin 1)
- MIR885 (microRNA 885)
- FBXL15 (F-box and leucine rich repeat protein 15)
- VWC2L (von Willebrand factor C domain containing 2 like)
- ITGA3 (integrin subunit alpha 3)
- NBL1 (NBL1, DAN family BMP antagonist)
- LEMD3 (LEM domain containing 3)
- CHRDL2 (chordin like 2)
- NOG (noggin)
- MIR195 (microRNA 195)
- SMURF2 (SMAD specific E3 ubiquitin protein ligase 2)
- DAND5 (DAN domain BMP antagonist family member 5)
- CCN1 (cellular communication network factor 1)
- ENG (endoglin)
- FSTL3 (follistatin like 3)
- SFRP4 (secreted frizzled related protein 4)
- TWSG1 (twisted gastrulation BMP signaling modulator 1)
- SKI (SKI proto-oncogene)
- UBE2O (ubiquitin conjugating enzyme E2 O)
- MIR98 (microRNA 98)
- FST (follistatin)
- SMAD2 (SMAD family member 2)
- SOX11 (SRY-box transcription factor 11)
- NOTCH1 (notch receptor 1)
- KDR (kinase insert domain receptor)
- TBX20 (T-box transcription factor 20)
- GDF3 (growth differentiation factor 3)
- MTMR4 (myotubularin related protein 4)

Exact source: GO:0030510
